Organism: Mus musculus
Source: Gene Ontology annotations
Aspect: biological process
Evidence codes: ISO sequence orthology

Genes annotated directly (1):
- F2rl1 (F2R like trypsin receptor 1): involved in, ISO

GO term: positive regulation of neutrophil mediated killing of gram-negative bacterium
Any process that increases the frequency, rate or extent of the directed killing of a gram-negative bacterium by a neutrophil.
Identifier: GO:0070963
Synonyms: up regulation of neutrophil mediated killing of gram-negative bacterium; up-regulation of neutrophil mediated killing of gram-negative bacterium; upregulation of neutrophil mediated killing of gram-negative bacterium
Parent terms: is a regulation of neutrophil mediated killing of gram-negative bacterium; is a positive regulation of neutrophil mediated killing of bacterium
Regulates: positively regulates neutrophil-mediated killing of gram-negative bacterium
